Set: Retrotransposons Regulation (Mouse Model)
Species: Homo sapiens
Database: Enrichr library Elsevier Pathway Collection
Set type: genes taking part in a curated pathway
Resource: http://www.transgene.ru/disease-pathways/

Genes (11):
- TDRD9 (tudor domain containing 9)
- DDX4 (DEAD-box helicase 4)
- PIWIL2 (piwi like RNA-mediated gene silencing 2)
- PIWIL4 (piwi like RNA-mediated gene silencing 4)
- DICER1 (dicer 1, ribonuclease III)
- PIWIL1 (piwi like RNA-mediated gene silencing 1)
- ASZ1 (ankyrin repeat, SAM and basic leucine zipper domain containing 1)
- PIWIL3 (piwi like RNA-mediated gene silencing 3)
- MOV10L1 (Mov10 like RNA helicase 1)
- TDRD1 (tudor domain containing 1)
- MAEL (maelstrom spermatogenic transposon silencer)
